# Parietal_lobe (part 2 of 4)

Organism: Homo sapiens
Source: Enrichr library Jensen TISSUES
Set type: genes or proteins expressed in a tissue or cell type
Resource: http://tissues.jensenlab.org/

Genes, continued:
BHLHE40, COPS2, PCDH11X, SEC63, PCYOX1L, TRIM13, ATG4D, TTR, RNF220, ANKRD13B, NAA20, THOC2, NOTCH2NLA, SLC4A2, FBXW11, GANC, SLAIN2, MED21, MAGOH, PKD2, FN1, NEDD1, EXOG, NDUFA7, KIAA1755,
FBXO34, JAK2, MCCD1, LIX1, RPAP3, ZFAND5, IFI6, FAM149B1, SNX17, EPHB6, CREBRF, PGBD2, THRSP, MOB1A, DUSP19, APPBP2, JCAD, ZEB2, JMJD1C, KHDRBS3, TXNDC11, YTHDF2, ALDOA, RSF1, ABCA5,
DPM2, RRP36, H3C14, ZDHHC18, AMD1, ETNPPL, KIF2A, DYM, STK40, SURF6, RBBP4, PPIP5K1, TICAM1, ELK4, RNF214, PIAS1, MED17, NUP188, FSTL5, JUND, ST8SIA1, CRHBP, HECTD1, KIF5B, INPP5F,
SPRYD3, GUSB, NHERF1, BDH2, SUCO, ARHGAP35, NAALADL2, ZBTB6, SCCPDH, BBS2, FAM90A1, GMEB1, UBE2A, FIS1, SLC9D1, ADO, ZNF41, GMFB, LIN28B, MRPL37, NDUFA1, EVI5L, STX5, ARB2A, LRIG2,
GRAMD1A, LMO7, AP4B1, RPS14, SCD, RAB23, SLC16A14, AIMP1, CACNB3, CEP15, SLC5A12, PNISR, TWF2, SEPTIN8, ZFAND2B, SC5D, RPS27L, CCDC77, PLEKHA3, GPATCH2L, HINT3, STAG2, UBQLN1, MXI1, SLC4A7,
TRIM73, CRLS1, RNF141, NOS1, GLYR1, NAIP, BGN, DUSP7, ANKRD17, PFDN4, RBFA, MARS2, KLHL3, LGI2, TCTN3, TRAPPC11, ASTN1, EZH1, GCN1, GAREM2, ARHGAP44, TBP, RPS9, PDCD6IP, BIVM,
IGSF8, FBL, PINK1, UBE2N, CREG1, CLSTN2, DNMT1, SLC9A7, GSTA4, MTFR1L, NUDCD3, NTRK3, CABYR, NEK1, MTARC1, RNF135, EMP3, C22orf39, TSTD2, NCOA6, TMEM9B, SPINT2, PHKG2, ZNF146, DNER,
MYO1D, XPO6, AASDH, INTS11, CELSR3, TMEM9, NICN1, MASP2, CRABP1, CYB5R5, BCKDK, CSNK1G2, PNOC, SLC35D4, RASSF1, SIK3, TJAP1, UBA3, RPGR, CSNK2A1, ARV1, DEK, PPP2R1B, HSD17B4, BMPR2,
DDX1, CACNA2D3, CLEC4F, RNF187, FSTL1, CRAT, MECR, SELENOK, MTPN, AIG1, ZSWIM1, DCAF8, EXOC8, KBTBD6, TMIE, CCDC30, ZBTB35, ALAD, TXNRD1, CPNE3, AMPD3, BLCAP, LRATD1, QARS, SETD4,
PTGS2, TRIM25, UBA2, SLCO1A2, CYBC1, MAD2L2, TSPYL4, STX6, MORF4L2, MAS1, CEP57, F3, MEAF6, SLC25A16, KPNA1, NOL8, GNL1, SPATA31G1, TTC3, ADA, ASB13, RBM24, AC026703, DTX3, BANP,
CHRNA2, GLCE, PPM1A, ACTR2, CACNG7, PRKDC, SNRPD1, RHOT2, TRERF1, CCDC24, HPCAL1, KCNMB4, PDE6A, TXNDC15, SLC24A2, CARNS1, WDR44, SP100, UTP14C, SPATA7, CORT, KDM6A, SRSF11, PCID2, HAT1,
RASEF, PLCL1, PSMB7, TSHZ3, PFN2, AHNAK, ICAM3, UBP1, ABCF2, GOLM2, MSL1, NDUFB8, ATP1B1, HECTD4, C3orf80, SLC38A10, PPARGC1A, PWP1, SLC40A1, TBCCD1, MMAB, DGCR2, FLYWCH1, PELI1, RNF138,
GYS1, SOX4, PYM1, MNAT1, SFXN1, PRR4, TSNARE1, LYPD1, UBE2K, RNF139, SOX2, NUCB1, TOX, NUP43, SEPTIN11, RAB11A, RBMS2, SKIL, DHRS1, RBBP9, LYRM7, NRBP1, DNAJA1, CD72, DDHD2,
ZFAND4, NSMCE4A, PRDX6, TSPAN13, C8orf33, OPN3, SLC9A8, GPD1, RCOR3, GADD45GIP1, SERINC5, RBBP6, CDC20, C3, RAD23A, OR51T1, NSMAF, HDAC4, SDCBP, FAM216A, TSHZ1, VSNL1, C1orf87, HLA-DRA, FGF21,
NECAB2, MTFMT, C2orf69, SYNC, DDX59, LRRC28, C14orf119, AURKAIP1, LINC03124, SLC25A33, ATR, SORBS3, RBM5, BPNT1, GSR, DDX23, WDR11, CXCL16, PPIL1, GPRASP1, PAK5, SNU13, AFTPH, SPATA6, PPIH,
DDX55, ZNF558, NSG1, DHRS3, VEZF1, CLTB, PIP4P2, ACAA2, UNC5A, CLEC16A, ARL14EP, TNS2, UBE2J1, TFE3, DBT, SLC66A2, URI1, STK33, TGDS, KIAA1191, GNRHR2, SPTLC2, TDP2, CBFB, KIFAP3,
DDX19B, RBM38, PDXK, CEP43, GOLGA6L9, PTPRF, TNPO2, SPOCK1, DPYSL5, NUDT18, AKR7A2, EGR3, CCNB1IP1, HLA-DPB1, RASGRP1, IL36RN, TSPAN2, CD4, MSMO1, BCS1L, USP19, BNC2, SRCAP, PIAS2, TRPS1,
FAN1, XPO5, KCND3, RAP1GAP2, CTSA, AHSA2P, GPX4, DIP2C, PCDHB4, LAGE3, TEAD3, SMDT1, SMIM29, RTN1, TNFSF12, CCK, CDK18, GPR85, ZNF670, WDR12, LRRTM2, ARHGAP45, DPP9, ZNG1B, FCGRT,
RAP2B, TESMIN, SLC3A2, PPIA, GANAB, TOR1A, NDRG2, PTGES3L-AARSD1, SEZ6L, STIM2, SPAST, MTHFR, ATPAF2, TMA7, SGPP2, KLHL5, NTHL1, SLC12A9, TNFRSF21, MND1, UBE2E1, MAT2B, PAAF1, GSK3A, TUBGCP4,
REEP2, UROS, MAP1B, ORMDL1, SFXN5, PCDH10, UBE2E3, ACP2, CMTR1, CSGALNACT1, CFAP263, PTPN7, EDC4, TRIM38, VAT1, RBM15, CHD4, IPO7, PIGU, CEMP1, KATNIP, DISP2, SLC46A3, JOSD2, PARP8,
CCT5, FAXC, AIP, TIGD7, CCDC85A, TNS3, ITGAV, POLRMT, FBXL15, SLC7A11, CTR9, SLC25A36, SCN1B, RNF24, NOP56, KCND2, KCNA3, DBNL, CCSER2, PNMA6A, ACR, RBM14, NUFIP2, ATP23, DSEL,
PTPN12, THG1L, PTPRN, SEC23IP, BDH1, POMGNT1, METTL23, RAB4A, SKAP2, KM-PA-2, CHRDL1, SMTNL2, FGF13, COPZ2, RNF103, RPS26, FXYD5, GREM2, MED28, POMT1, TRIM7, SYNCRIP, GOLGA7, WNK1, RPH3A,
FAM120A, TIGAR, IFT38, SETD3, NMRAL1, ARMC7, SEMA4D, CD37, SAP30, UBE2C, FUCA2, ZFAND6, ZNF195, KIF1A, CUL3, DOCK1, TM9SF2, PGAP2, HMGN3, PCLO, WDR17, XAGE3, ESRRG, WDR87, SRRM4,
TRIM51, APLP2, SNAP25, PKHD1L1, BAG3, CCND1, C5orf34, SLC45A1, WDR82, TRIM2, NT5C, RPP38, RBM10, TMEM35A, SPATA20, UNC119, MBNL2, RAB3GAP1, CIAO3, NDUFB9, SERF1B, MED27, TNFAIP1, ETFDH, PCBP4,
CSK, GPR84, EEF2, CDK12, WIPI2, ANKS1A, CFAP20, CSNK2B, SPRYD7, ABRACL, ZHX3, DUSP9, CYB5B, GNB2, DENND3, NDUFS3, SRP19, UBAC1, TEK, MYCBP2, SCO1, PRICKLE1, ABCB1, TIMM22, EIF3L,
IFI35, TOX2, FBXL20, SPEG, ZNF451, XRRA1, ARL3, MIF, IARS1, EBP, ZNF83, UBA6, EEF1A1, TUT4, TCF7L2, ARL4D, YPEL5, APH1B, SLFN5, IL6, EEIG1, TAF10, IL17RC, EPB41L3, PGAP3,
CHCHD7, LRP2BP, SRGN, USP9Y, TCF15, DLG2, SLC2A6, PLEKHA2, TRAF3, UBE2R2, COLGALT2, RAB3IP, NAB2, NCKIPSD, MTA3, AGT, ATP1A1-AS1, NARS1, TMSB4XP4, DCK, FAM86C1P, WDR83OS, PLK2, FERRY3, ABHD17A,
PMPCB, ZDHHC4, DYNC2I2, ADCK2, SYNRG, FZD3, RPS5, JMJD6, ARAP2, ATP6V1C2, RIMBP2, RCN1, ARHGEF12, PPWD1, ABCG2, EID2B, POM121C, UBE2I, TSN, LZTFL1, SNRNP70, HSPB6, ZEB1, ARHGAP33, PLXNA4,
SPRING1, PJA2, SIRT1, FBXO42, ZNF644, ADAM28, ZNF117, SLC2A8, ANLN, SCAP, RANBP3L, EIF2S2, ACSL3, ASIC1, HERPUD1, LMO4, FDPS, FHIT, LRRC8D, FATE1, CSNK2A2, APPL2, NFU1, TMED4, BCKDHB,
NECAB1, DNAJC16, EYA3, NTSR2, SLC38A11, GTF3C4, TRAPPC2L, NPTXR, NUDCD1, MTMR4, EDF1, UBAP2, NDUFA5, MAPK1, NRN1, SNRPE, MICAL2, UQCC4, ISYNA1, FABP7, UCHL3, TXLNG, ACAP3, NDUFAF6, UHRF2,
M6PR, RABGGTA, GPR61, PDP1, DLST, ELP3, LIG3, ERGIC1, MLEC, RNF114, JAK1, TCEA1, TRO, RAD54L, BLVRA, MTRFR, ACAD8, SATB1, DRAM2, AKAP8L, CNP, RCAN1, FKBP10, ITSN2, TKT,
RPL36A, MED22, ASB8, CIMAP1D, IDH1, BTF3L4, SKP1, DCHS1, COX6A2, AVPI1, ACOT7, THAP10, H3-3A, NBL1, REEP5, NUP210, TFCP2, ASCL1, AARS1, RPL32, MSI2, RAD23B, RUNDC1, RWDD1, LOC100129307,
ZRANB1, DVL1, REC114, CHD2, COBL, CMC4, ZNF92, OSBPL1A, SNRNP48, C19orf47, VPS28, MFSD11, MYO5A, RRAGD, SLIT3, CACHD1, BMS1, ARFGEF3, PUM2, XTBD1, DRG2, PKN1, SLK, TMEM176A, FUS,
CTTNBP2, IFT20, FSCN1, SRM, THOC7, IGFBP6, FAM162B, FNIP2, CMPK2, APCDD1, NAE1, ADH5, TRAPPC1, KIRREL2, PSMD2, RSPH10B2, ADH6, LUZP1, TUFM, BTBD3, NDRG4, PGD, CELF5, MAPK1IP1L, TMEM151B,
SPTBN4, DYNLT2, LAP3, MRPL35, ARPC2, BET1L, ZNF609, NTF4, MYT1L, MON2, TGFBRAP1, HTR1B, HNRNPA1, ARAF, PACS2, SV2B, HTRA1, HERC4, KIAA1217, EIF3K, PLIN1, ZMIZ2, RSPH6A, KHK, DUSP1,
AKAP9, SRSF10, DPF1, ARPC1A, DNASE2, CSN2, YAE1, YIPF6, SCRN1, SLC22A15, PLEKHJ1, TAB3, SOX10, SYT7, GRM4, TMEM169, FLAD1, PPP1R3C, SPMIP4, POLR2B, COA4, PLCB1, ZNF256, NTAN1, MED10,
FBXO3, KLHDC10, ATF7IP2, ADGRE3, GTF3C2, STK35, KRIT1, USP6, ACO1, FAM220A, WDR24, ZUP1, MUSK, PALM2AKAP2, RANBP2, SLC30A5, SHFL, KIF3C, NDRG1, ZRANB2, TESK1, FAM234B, CNOT11, CNKSR2, RDX,
NDFIP2, RIOX2, STX1A, OTUD4, FOXP1, SYT2, RFPL1, TIMM9, CLINT1, TMEM139, GABRB2, NCBP1, PDE6D, GPX1, SCAMP3, CACNA1C, ZNF770, CYSLTR2, ESD, HDGFL1, LAMP1, GDPD2, MYD88, CDC16, EMC6,
COX5B, COG8, PLD6, ITPR1, GNG4, UBE2Q1, EFTUD2, AREL1, MYL6, HPCA, HECA, C1QTNF4, ASXL1, DAGLA, HNRNPU, SDHC, SERINC3, NCAM2, TMEM47, EPS8, ARFRP1, IBTK, ALPL, PANX2, CNNM2,
POR, GRIA3, RNMT, CDK2AP1, CCR10, PADI2, UQCRB, CNOT7, SLC38A7, MYH7B, LDOC1, LAMB1, CLDN11, IPO13, HOXD9, MDGA2, OGFR, MTCH2, PPME1, LENG8, DHFR2, ULBP2, SRP14, PARK7, PRKCE,
DUSP12, MCM7, HSPA5, SSX2IP, SCAF1, ATRAID, PCNP, CLIP2, DHX30, GJA1, CDC37, GRPEL2, SNX18, ACAP2, EFEMP1, SCN10A, TOR3A, FEM1C, PLPPR2, KIAA1958, E4F1, MBLAC2, TOMM40L, CPSF4, PRKAB2,
PIN1, RSRC2, CAMK4, POMT2, RORA, NFE2L1, EIF3C, NRCAM, ACSL4, PSIP1, MAP1S, GALNTL6, GRSF1, TIAL1, ARK2C, TUBG1, LTO1, POLR2G, CNTN2, RIMS4, ZNF224, PIP5K1B, USP32, TMEM121, CDHR5,
OSTC, CACNB1, ADCY6, CDC40, SCAF11, WDR81, PNO1, MAK, ZBTB14, POTEI, RAPGEF2, GIPC1, SEMA4F, FOLR1, DNAJC8, ROMO1, ATP6V0C, ZNF219, HIF3A, NMD3, VEGFA, ZNF254, CIAO2B, ZFPM1, LAMTOR5,
HCFC1R1, FOSL2, SPNS2, KDM3B, NR2F1, GARNL3, ACLY, KCTD12, VKORC1L1, ZFP90, SMAD9, NR4A1, APOO, ANKRD27, NEFH, PSMD5, MYL9, ZMYM3, HCFC2, BASP1, DCAF1, TMED9, FBLN7, STOX1, PRAG1,
MLLT11, SOBP, GOT1, BTBD9, DAXX, LY6E, F8A1, SUPT20H, CNNM1, SERPINB12, BAD, PRKCI, CADPS, STIM1, RASGRP3, DHX36, PPM1H, UBE2D4, CDON, ACSS2, ABCC5, SMG5, IPO4, CCDC148, SETX,
YS003, HYCC2, CCAR1, USP15, ADRA1D, ASIC4, AEN, ZNF141, YJU2, TLE4, DMRTC1B, RAP1GAP, MPV17, PCDHGC4, DVL3, BAZ2B, DDX18, EIF4E3, WDR45, PYCR1, TKFC, TAF2, SLC25A26, EFS, SPRY4,
NPPA, RPL38, ANKRD13C, TBC1D9, ZNF608, ID1, TUT1, RBP1, RNF144A, ELMOD3, DLG3, TPP2, SACK1A, ZNF385D, BKGD, TBPL1, SULT1A3, PPP6R2, CD151, DDOST, SMG9, POLR3F, RAB11B, SMARCAD1, HCRT,
CANT1, BMERB1, C3orf38, ADGRV1, PMEPA1, RMND1, ZIK1, RASD1, ATP2B1, BHLHE41, GPT2, AKAP3, ADISSP, GOT2, NR4A2, SLC35E2B, DCDC2, CHRM3, MAST3, NFYA, C5AR2, TBK1, ZMYM4, ZBTB18, RSU1,
OPTN, PKNOX2, EIF2B2, BLZF1, ABHD14B, ADCYAP1R1, CDIP1, AGPAT5, SGK2, COQ7, ZCCHC3, PDCD4, PREX2, RAB26, CGREF1, RBFOX2, CYB561D1, TEX35, IL17D, NME1-NME2, RCC1, SLC6A8, DTD2, TMSB4Y, TTLL1,
BEX1, RTCB, LTBP3, NUP210L, PLEKHA6, RPL41, RAB1A, SLC13A3, UQCC1, PRR14L, SLC25A27, RNGTT, ABHD13, MED6, SAMD12, ARRDC1, ACSL6, VDAC1, GPS2, RAP2A, ANAPC1, TUSC2, ACOX3, MYDGF, ZNF654,
NDST3, SPIDR, MOCS1, SYT15, SRD5A3, BECN1, SERTAD4, STAT4, FKBP3, TOM1L1, UBE2Z, MAP3K3, NDUFB7, DCP2, ZNF354B, CXCL3, SNX1, TRIM24, IKZF5, SNX25, MPPE1, STRN, SOX13, GAPVD1, HUWE1,
SEC22C, PADI1, KIF27, UQCRQ, GLUD2, MAP2, LRIF1, FRMD5, TRMT10C, CYP4F12, HRNR, PPP1R16B, CPEB2, DPP10, ARFGAP3, SUCLA2, CNR1, PICALM, CSTF1, GSTM1, SPECC1, GEMIN6, ST6GALNAC4, SLC25A42, RTN4RL1,
PGK1, LRRC39, ABAT, STT3A, IMPACT, CATSPERZ, STARD3, CORO2B, ZNF507, STK26, FBXO21, ZNF462, CHGA, R3HDM2, HERPUD2, PDGFC, PPP1R14C, PRAF2, KDELR2, NUP42, TIMM8A, KCTD6, RPP30, ATP6V0E1, NELL2,
GDA, WHRN, PWWP2A, SDS, XRN1, ARIH1, SPOP, SERPING1, RPUSD4, COPS3, ALDH2, C18orf32, PIPOX, GPR63, TMEM145, CDC34, FERMT2, TTC4, RTBDN, EVA1A, RIDA, ABCE1, NAF1, SLC25A25, WDR70,
MED25, PLD4, BCDIN3D, PCDH17, RABGGTB, TIMM17A, UNC5C, VPS53, RPTOR, PDCD10, HCLS1, CHCHD4, BLTP3A, PHYHD1, Q9H388, COX16, BMP1, PSMC2, GPAA1, RGCC, OLFM1, ARMH3, YARS1, SLC41A2, TMTC1,
ADRA2C, PCBP2, IFNAR2, ALDH1B1, ACOT13, PDE1C, SURF2, SF3B4, SCN2A, FASN, MAP1A, CA5B, SMARCC1, MTA2, RAMP2, ANKRD53, ZNF771, GRK4, PITRM1, FIGN, ORC3, LOC100996584, TAFA2, TMEM181, PAN2,
SHANK2, KCNIP2, GCAT, PEX13, SLF2, RBM48, RFXANK, SSRP1, ZNF594, OMA1, Q9HAZ8, YBX1, ATOSB, TARBP1, ADAM17, TMPRSS15, NAXD, LRR1, VAMP5, MACIR, RNF130, ABCA8, WWC2, PCED1A, LARS2,
NKX6-2, MIER1, LGI1, BRD2, METTL4, SECISBP2, MLIP, BCKDHA, MT2A, DMRTA2, DIDO1, PHKA1, OFD1, UCP2, SAR1A, SFPQ, TMEM14A, FAM133A, CELF3, TOR1AIP1, GTF2A2, FGF17, SDF2, DYRK2, CPNE2,
MLXIP, UBN1, KATNAL1, TMEM268, LIMS1, SLC6A12, KLF15, SLF1, TUBE1, CHST14, GET3, AGAP3, KLHL22, ANAPC15, DYNLT1, NCAPH2, HERC6, EPN1, LATS1, QRSL1, AP2M1, H4C9, LRP11, HOXC13, MOB3B,
CHAMP1, ATP1A3, CALCOCO1, CCT8, UBE2L3, TCEAL5, MBTPS1, CIDEB, ERP29, RFC1, TRIP6, PFKFB4, RNF149, CREB3L2, RARS2, MFSD12, RNF38, SOX8, CIT, SLCO2A1, IGSF5, CCM2, PXYLP1, CKB, MRPL55,
CBFA2T2, EEF1D, MRM1, KIAA2013, SLC12A5, ANKRD18A, CDRT4, MT1A, LCE5A, CSF1, ENSA, KCNN2, ENO2, SAR1B, FBXW4, SPECC1L, SMNDC1, TBX21, ZBED5, PRPF8, SUSD2, YBEY, INF2, WARS1, SCMH1,
TSNAX, WDPCP, PCCB, ACIN1, SMAD1, ZNF445, SLC38A2, SPINDOC, CSTF3, MN1, VEZT, TRIAP1, UXS1, GLT1D1, STK39, ELAPOR1, GABARAPL2, PTCD3, PLEKHA1, CCDC47, ANXA7, RPL18A, AK7, CADM2, CPD,
RTCA, EDN3, MOAP1, NUBPL, PEMT, MBOAT2, RPS20, COTL1, CD82, CEP164, TIMCC, KLHDC2, CHP1, CPNE7, CERT1, VMA12, CREB3, ACADS, TOMM70, HIPK3, FBXO16, H2AC12, ARRDC2, CNTNAP2, MAP2K5,
RAD51D, TTLL7, SH3YL1, RNF19A, MFRP, PDE12, PLBD2, MICOS10, JPT2, ATP6V1C1, C1QB, CSTPP1, BNIP3, PIK3C3, SART1, ABCB9, PIP, SNX22, STAT5B, HOMER1, FHIP2A, NUP155, RAB1B, C10orf88, TSPAN6,
IMMT, DNAJB4, ICA1L, PANK4, STX8, GORASP2, ZFAND2A, FUBP1, MRPS18A, EGR1, NIPSNAP1, INA, RNASEL, SDCBP2, HDAC9, COL5A3, KCNH2, ETFB, PHACTR2, EPC1, SAMD8, SPDYA, HPRT1, MDM2, C2CD2L,
SLC44A3, SNX21, OTUD3, PPCS, AIDA, RELL1, ACTL8, ARG2, ATP2C1, NPDC1, RGS14, CHIC2, COPE, MBD5, DHX57, CACNA2D2, TADA3, ACKR1, MLLT10, MTX1, HELZ, ADGRL1, ARL1, SLC20A2, ZNF496,
PHIP, DHCR24, TMEM150A, MFSD1, PPP3CC, CBX6, GNB5, TM2D1, CALD1, ZNF429, ZC3H4, GATA4, PCYOX1, B3GLCT, CKS2, LZTR1, NIPAL3, XPO7, NDUFB3, YTHDC1, NEGR1, PSMD13, VRK3, PPP1R3A, SH2D3C,
DTNBP1, EAPP, NDUFS5, NPY, PIGX, NOPCHAP1, CDC42BPB, FARSB, REXO1, ZNF589, SELENBP1, ELAVL2, EGLN1, FXR2, GP9, PEX12, ZBTB47, VMP1, NDUFS8, ANAPC13, SETD5, SEMA4A, PLOD1, ATP5F1B, PSG11,
BCAM, FBXO30, SCN2B, DBI, MTMR12, GNB4, POLR2L, LHFPL3, COL27A1, PRKAA2, ZNF786, NDUFA9, ZFHX2, MGAT4B, RAB4BP, CINP, DZIP3, GFRA4, LIN54, SRSF3, SS18, VASH1, PIGG, GART, CAMK1,
LRRTM1, PDPK1, SLAIN1, NDUFAF2, CRABP2, ITPK1, GTPBP2, FGF2, SLC26A10P, IL22RA2, GSTK1, DPH1, SHISAL1, PELI3, PTGIR, FKBP4, HDAC8, PKMYT1, UQCRC2, CCDC186, ST18, ZNF800, CEND1, TNFSF13, CNTN1,
SOCS2, SEMA3G, KNSTRN, CLMN, UAP1, RNF121, P2RY6, COX6A1, HHIP, VILL, DPCD, PIGQ, THAP5, SERTAD1, TOR1B, PDE4A, KAT2A, SAE1, SLC30A9, AMN, B3GAT1, ZNF273, CPE, CACYBP, METAP2,
PRRC1, PHF24, DNAL1, DDX39A, C1GALT1, KMT5C, ALDH1L1, CYP46A1, RARRES2, DCAF6, ARHGAP5, DNAJB12, LRRTM3, TMEM42, TNRC6B, RRP9, TIAM2, GPR108, TJP2, CLN8, COX6B1, CTBP2, ZFP28, SHPRH, BDP1,
SLC39A3, SEC31A, FAM86B1, CTNND2, FAM204A, DPH7, LPCAT2, ZNF76, CACNA1I, MYCBPAP, RABAC1, SKIC3, COX6C, MYC, CNRIP1, CERS5, EED, WDR18, OSCP1, LHFPL6, PNRC2, POLR2I, TCN2, SOCS3, BMAL1,
PGM2, TPT1, RAB3A, CBLN4, TAF4, ZNF827, RNASE6, SSR1, NCBP2, TST, CXCL12, CXCL1, TMEM63B, TCF4, FAM53C, TOMM5, KIAA1549L, GLOD4, WIF1, CAPRIN1, SKP2, PCSK7, KIF3B, KRTAP2-2, APH1A,
ARHGAP31, USP12, ADD2, SARNP, BMP7, ZNF555, ZNF444, LARP1, GRN, CADM1, PROX1, PEG10, RAB19, PTS, GNAI3, MRPS14, LRRC4C, SALL4, MAGI3, IFFO2, RPRD2, RHBDL3, ZDBF2, SPCS1, DLGAP1,
CACFD1, NXPH4, CES2, NUP205, TRIM62, ZFP41, GLB1, FTCD, ARLN, RAB34, H2AZ2, PRRG1, ATL1, DICER1, REG3G, KAT8, ACYP1, DTNA, FTH1, BABAM2, SPAG17, TYW2, ARL13A, TRMT2A, SNAPC2,
CLK3, CUTA, CCAR2, TCF7L1, VCP, MYO1B, GPR137C, RPS6KB2, PIAS4, HRAS, SLC35B4, SLAMF7, TTL, CCDC92, LZTS3, GJB1, DCBLD1, SAA1, UBE2B, SLC25A35, SAMD10, PTBP1, MSTO1, VPS13A, GGNBP2,
PPP4R3B, CRYGD, CTDP1, GDAP2, CIMIP2A, UBXN11, TAX1BP3, CTH, CDK2AP2, VARS2, CARD19, PRRG3, GABARAPL3, HAPLN2, GOLGA2, TRMT1L, BEND5, KMT2A, PTPN9, TIMM10, EFR3A, ANP32A, SMARCD1, AMY2B, CDH18,
U2SURP, NR1H2, SLC27A1, TATDN2, ZFYVE9, POLR2A, EPHB4, SWSAP1, THBS2, CLTC, AK1, APEX1, OR52K1, MED16, FBXW9, CPSF2, FIP1L1, EMILIN2, RWDD2B, DMD, ARL13B, SYT17, IDH3A, ATPAF1, SNF8,
IQSEC3, CNTNAP1, NOA1, MORN4, CYP51A1, TPRN, MAPK13, EPHB3, XPNPEP1, AZIN2, ARL8A, UNC80, SLC31A2, CD200, LHX1, HSPA12A, LPIN2, TTPAL, LRRFIP2, ZSWIM5, DCLK1, NOL4, CACNG2, SNX33, ALDH3A2,
NOP53, PPP2R5A, GTF3C6, CERS4, NDUFA8, ADD3, FLRT1, FRMPD2, GPR12, PIGA, ISCA1, MTMR1, STEAP3, DOK1, NYAP1, SLC12A6, KITLG, HJURP, STX10, MFN2, SEMA5B, RUNDC3A, G6PC3, ZNF3, MMP25,
SOX15, STPG1, MOGAT3, GNL3, TBC1D31, ADRA2A, GSC2, TMEM163, FAAP20, MAP4K4, RBP7, EIF4A3, SLC18A2, MIPOL1, ZNF502, CASP2, RHBDD3, GK, JRKL, THBS1, DGLUCY, SYT5, RPLP2, PDK1, SLC4A1AP,
FAM131B, MUC19, KCNN4, HMBOX1, MINPP1, TSHZ2, RUSF1, TANGO2, HAUS6, PPA1, EIF1AX, CEMIP2, SGMS1, RAB27A, RHOBTB2, RER1, CLDN15, MSL2, FANK1, TRIM63, CPNE1, TUB, SLC29A1, AHCYL1, KNOP1,
ZHX2, LGALS1, USP4, SH3BGRL, CST3, ZNF169, SLC67A1, HP, MAP3K7, TMEM63C, SMAD5, CLU, DNM1L, SDC3, KIF5C, CNPPD1, COL6A5, DRG1, CISD2, DDX46, ATXN7L2, TSPAN14, CDK5RAP2, STAT6, SHC3,
TIAM1, ROBO1, LACTB, BMP2K, GLDN, KLK7, SRRM1, PHYKPL, PITPNM3, TM7SF2, ARF5, ADIPOR1, APC2, TBCE, MADD, NFKB1, ZBTB34, PTH1R, RNF145, GGT7, SPHK2, ATXN3, RNF19B, CAPG, NECAB3,
FEZ2, SEPTIN1, HARS1, HIRIP3, AVL9, ABCF3, FAM199X, SAT2, SSBP2, TUBA1A, CENPN, PSMC1, AZI2, SPG11, GAR1, NANS, ACVR1C, WDR13, HTRA2, CALU, CACNB2, SLTM, ST8SIA5, SLC25A46, ASH1L,
ITIH5, NSD3, PLEKHO2, LIN9, PYGB, REPS1, SPAG8, PDE4D, SPATA16, GRIK2, GAS7, KCNIP1, G3BP2, IPO5, IMPDH1, TBC1D14, ADCY2, DCAF11, MEX3C, PHC3, POLR3B, EIF4A2, HAGHL, CUL5, THYN1,
HCN2, DNASE1L1, ADAM32, MAEA, MIGA1, APOL3, ZNF354C, NDUFB2, SORT1, AKAP17A, ZFX, CETN3, RPF2, ADNP2, ZNF582, NR2C2, SPPL3, CAMK2G, BRPF3, COMMD9, SLC25A41, FNBP4, ZNF703, ANP32E, KBTBD11,
COQ8B, RPL39, PSMA6, ASNS, APIP, SASH1, DNAJC7, TMEM130, RHOF, SLC25A3, HDHD5, NOL12, DARS2, CPTP, PGLS, DHX9, SNX27, RTKN, LIPI, RPS16, CBX7, GCNT4, SYNPO2, NBAS, ADAM10,
BUD31, TRMT112, ATN1, POLR3D, SELENOI, DENND4B, FEN1, IGF2R, H2BC3, UBE3B, KRABD4, FMR1, NRSN1, ABT1, ZNF554, SP7, CARS2, MRS2, B4GALT4, TXNDC17, PP2D1, HOPX, GIGYF1, CSGALNACT2, FADS1,
MICOS13, DYNC2I1, NOVA2, KPNA4, ST6GALNAC2, SLC39A11, TTI2, PTK2B, RIPOR1, RO60, RPS24, NFKBIA, MARCKS, TMEM128, PRDX5, TMEM248, CYBRD1, PYGO1, IRAK1, ZNF7, SLC6A11, TENT4A, GLE1, ANGPTL2, PPP1R3B,
APLF, ALYREF, TRANK1, SAP130, LMAN1L, DDX41, CEP126, DDN, CCDC107, ALS2, MRPL40, ADCK1, PLEKHM2, DEFB103B, MED29, MRPL38, KIF1B, GRB2, PTPA, ZNF275, WDR77, MLF1, SLC25A51, ACBD5, LSAMP,
COG2, TMEM134, GAMT, PRR18, ASS1, HOXD1, CABLES1, PSMG3, ACTR3C, LAMA5, LONRF1, BBOF1, IGSF9, CUBN, MAP3K2, USE1, KPNB1, EFNB3, MPLKIP, DAD1, UQCRH, CBARP, WDR91, SAV1, ATP4A,
SNAPIN, HSPA9, TMEM175, NR1D1, PHC2, COL18A1, MYRF, FAXDC2, ERAL1, HCFC1, HSDL1, MARVELD3, RAB29, PSMA3, CNIH1, PCMTD1, RASA2, CHD5, MAP1LC3B2, MDH1, DLG4, ADRB2, LDHD, CEP104, KLK5,
TMEM106C, NCK2, PPFIBP1, SPMIP2, XYLT2, SETD9, TOMM20, GTF2F1, PTTG1IP, UBE2W, FOLH1, RPS19BP1, MARF1, ZDHHC21, PPP1R12C, YIF1A, ELAPOR2, TP53BP2, TRAPPC6B, SMG6, VDAC2, CEP350, PLEKHO1, APC, SHMT2,
ZCCHC17, TMEM219, EP300, ZDHHC1, SLC12A7, SEC24A, H2AX, ZNF639, ANKRD29, SANBR, ARHGEF7, LGALS9, RXRB, POLI, KCNQ3, SLC26A9, MAGI1, RPE, AUP1, AKAP12, ACADVL, MAB21L4, RRP12, SH3KBP1, BUD13,
NAAA, PIP4K2C, FLRT2, FAM156A, ANAPC5, SLC68A1, CHAF1A, ZNF154, HLA-C, MTCL3, VWA5A, RETREG1, PHGDH, SLC67A2, ZNF580, RPL4, SOX5, ZNF142, HLA-B, DHRS4, VIM, ZNF831, RSPH1, TAF5L, ILF2,
CYP4Z1, ENG, PPP4C, SYT11, SH3GL2, ARHGAP20, ENC1, FYTTD1, NEMF, CHTOP, SLIRP, STXBP1, PRKCSH, DDAH1, AKIRIN1, ELOC, GSDME, PAQR8, MEX3D, DUSP22, SMPD1, CA2, SLC17A5, CLSTN3, MRPS24,
SPTLC3, AQP4, VIRMA, THOP1, TNKS2, HEXA, ZNF181, CPN2, NOL7, COX7A1, ZMYM6, PLIN3, FOXN2, RASD2, ENDOG, TLR4, MYSM1, SSX1, COPS7A, ACAD9, SYCN, LYPLA2, KIAA0319L, VPS50, IFT46,
CAST, GALC, RNF126, ZNF664, KPNA2, ABHD17C, OPRL1, LZIC, CYCS, NFX1, ZFPL1, SLC1A3, DGKG, NISCH, PJA1, HNRNPD, TTC9B, NDUFA12, ATG3, GLTP, IKZF1, USP53, HMGCL, FBXL4, IQCK
